GO term: positive regulation of G1/S transition of mitotic cell cycle
Species: Candida dubliniensis CD36
Database: Gene Ontology annotations
Description: Any signaling pathway that increases or activates a cell cycle cyclin-dependent protein kinase to modulate the switch from G1 phase to S phase of the mitotic cell cycle.
Identifier: GO:1900087
Synonyms: up regulation of G1/S transition of mitotic cell cycle; up-regulation of G1/S transition of mitotic cell cycle; upregulation of G1/S transition of mitotic cell cycle
Parent terms: is a positive regulation of mitotic cell cycle phase transition; is a positive regulation of cell cycle G1/S phase transition; is a regulation of G1/S transition of mitotic cell cycle
Regulates: positively regulates G1/S transition of mitotic cell cycle
Child terms with annotated genes: traversing start control point of mitotic cell cycle (1)
Aspect: biological process
Evidence codes: IEA electronic annotation

Genes annotated directly (1):
- TOR1 (phosphatidylinositol kinase-related protein kinase): acts upstream of or within, IEA

Further genes annotated to more specific terms (1):
- PHO85 (cyclin-dependent serine/threonine-protein kinase)
